Organism: Homo sapiens
Source: DisGeNET, curated associations
Class: Disease or Syndrome

Associated genes (15):
- APOA5 (apolipoprotein A5): score 0.70; CTD; 1 papers
- APOB (apolipoprotein B): score 0.60; CTD; 1 papers
- LPL (lipoprotein lipase): score 0.60; CTD; 2 papers
- GCKR (glucokinase regulator): score 0.49; CTD; 1 papers
- CRP (C-reactive protein): score 0.40; CTD; 1 papers
- PPARA (peroxisome proliferator activated receptor alpha): score 0.40; CTD; 1 papers
- LMF1 (lipase maturation factor 1): score 0.40; CTD; 1 papers
- CETP (cholesteryl ester transfer protein): score 0.39; CTD; 1 papers
- ANGPTL4 (angiopoietin like 4): score 0.35; CTD; 1 papers
- BCHE (butyrylcholinesterase): score 0.32; CTD; 1 papers
- INS (insulin): score 0.31; CTD; 1 papers
- PLTP (phospholipid transfer protein): score 0.31; CTD; 1 papers
- CELSR2 (cadherin EGF LAG seven-pass G-type receptor 2): score 0.30; GENOMICS_ENGLAND; 0 papers
- IFNA2 (interferon alpha 2): score 0.30; CTD; 1 papers
- LIPI (lipase I): score 0.30; GENOMICS_ENGLAND; 0 papers

Disease: Hypertriglyceridemia
UMLS: C0020557
